# TG(22:4(7Z,10Z,13Z,16Z)/24:1(15Z)/18:3(9Z,12Z,15Z))

Organism: Homo sapiens
Source: Harmonizome dataset HMDB Metabolites of Enzymes
Set type: metabolite
Association: protein-metabolite associations by manual literature curation
Measurement: association by literature curation

Genes (34):
- APOA1 (apolipoprotein A1)
- APOA4 (apolipoprotein A4)
- APOA5 (apolipoprotein A5)
- APOB (apolipoprotein B)
- APOC3 (apolipoprotein C3)
- APOE (apolipoprotein E)
- CD36 (CD36 molecule (CD36 blood group))
- CEL (carboxyl ester lipase)
- CES1 (carboxylesterase 1)
- CETP (cholesteryl ester transfer protein)
- CPT1A (carnitine palmitoyltransferase 1A)
- CPT1B (carnitine palmitoyltransferase 1B)
- CPT2 (carnitine palmitoyltransferase 2)
- DGAT1 (diacylglycerol O-acyltransferase 1)
- DGAT2 (diacylglycerol O-acyltransferase 2)
- LIPA (lipase A, lysosomal acid type)
- LIPC (lipase C, hepatic type)
- LIPE (lipase E, hormone sensitive type)
- LIPF (lipase F, gastric type)
- LIPG (lipase G, endothelial type)
- LPL (lipoprotein lipase)
- MGLL (monoglyceride lipase)
- MOGAT1 (monoacylglycerol O-acyltransferase 1)
- MOGAT2 (monoacylglycerol O-acyltransferase 2)
- MOGAT3 (monoacylglycerol O-acyltransferase 3)
- MTTP (microsomal triglyceride transfer protein)
- P4HB (prolyl 4-hydroxylase subunit beta)
- PLB1 (phospholipase B1)
- PNLIP (pancreatic lipase)
- PNLIPRP1 (pancreatic lipase related protein 1)
- PNLIPRP2 (pancreatic lipase related protein 2 (gene/pseudogene))
- PNPLA3 (patatin like domain 3, 1-acylglycerol-3-phosphate O-acyltransferase)
- PNPLA4 (patatin like domain 4, phospholipase and triacylglycerol lipase)
- SLC27A1 (solute carrier family 27 member 1)

Link: http://www.hmdb.ca/metabolites/HMDB54768
